Organism: Homo sapiens
Source: Human Phenotype Ontology gene annotations

Genes with this phenotype in their diseases (15):
- ABCA4 (ATP binding cassette subfamily A member 4): severe early-childhood-onset retinal dystrophy (OMIM:248200)
- BEST1 (bestrophin 1): autosomal recessive bestrophinopathy (OMIM:611809); retinitis pigmentosa 50 (OMIM:613194)
- COL4A3 (collagen type IV alpha 3 chain): Autosomal recessive Alport syndrome (ORPHA:88919, occasional)
- COL4A4 (collagen type IV alpha 4 chain): Autosomal recessive Alport syndrome (ORPHA:88919, occasional)
- COL4A5 (collagen type IV alpha 5 chain): X-linked Alport syndrome (ORPHA:88917, occasional)
- PLA2G5 (phospholipase A2 group V): familial benign flecked retina (OMIM:228980, 7/7)
- PROM1 (prominin 1): Stargardt disease 4 (OMIM:603786)
- PRPH2 (peripherin 2): fundus albipunctatus (OMIM:136880)
- RDH5 (retinol dehydrogenase 5): fundus albipunctatus (OMIM:136880)
- RDH8 (retinol dehydrogenase 8): Stargardt disease 5 (OMIM:621259, 1/1)
- RHO (rhodopsin): fundus albipunctatus (OMIM:136880)
- RLBP1 (retinaldehyde binding protein 1): fundus albipunctatus (OMIM:136880)
- RPGRIP1 (RPGR interacting protein 1): Leber congenital amaurosis 6 (OMIM:613826, 1/1)
- UBAP1L (ubiquitin associated protein 1 like): Zeitz-Han retinal dystrophy (OMIM:621558, 1/1)
- ZFYVE26 (zinc finger FYVE-type containing 26): Kjellin syndrome (ORPHA:100996, frequent)

Phenotype: Retinal flecks
Presence of multiple yellowish-white lesions of various size and configuration on the retina not related to vascular lesions.
Identifier: HP:0012045
Parent terms: is a Yellow/white retinal lesion
Child terms with annotated genes: Fundus albipunctatus (4)
